Organism: Homo sapiens
Source: Probes & Drugs

Targets (6):
- RXRG (retinoid X receptor gamma): cellular pActivity 4.38
- KARS1 (lysyl-tRNA synthetase 1): biochemical pActivity 7.56
- CDK2 (cyclin dependent kinase 2): biochemical pActivity 4.44
- RXRA (retinoid X receptor alpha): cellular pActivity 4.38
- RXRB (retinoid X receptor beta): cellular pActivity 4.38
- CCNE1 (cyclin E1): biochemical pActivity 4.44

Compound: DEHYDROABIETIC ACID
